Disease: Bile Duct Diseases
Species: Homo sapiens
Database: DisGeNET, all sources
UMLS: C0005395
Class: Disease or Syndrome

Score 0.3 or more (2):
- FECH (ferrochelatase)
- MAGEE1 (MAGE family member E1)

Score below 0.1, mostly text-mined (7):
- GPBAR1 (G protein-coupled bile acid receptor 1)
- HLA-DRB1 (major histocompatibility complex, class II, DR beta 1)
- IL6ST (interleukin 6 cytokine family signal transducer)
- GNE (glucosamine (UDP-N-acetyl)-2-epimerase/N-acetylmannosamine kinase)
- ENPP1 (ectonucleotide pyrophosphatase/phosphodiesterase 1)
- ENPP3 (ectonucleotide pyrophosphatase/phosphodiesterase 3)
- LRPPRC (leucine rich pentatricopeptide repeat containing)
